Organism: Homo sapiens
Source: miEAA, miRWalk GO mature

microRNAs (87):
- hsa-let-7a-5p
- hsa-let-7b
- hsa-let-7b-5p
- hsa-let-7d-5p
- hsa-let-7e-5p
- hsa-let-7f-5p
- hsa-let-7g
- hsa-let-7g-5p
- hsa-miR-1-3p
- hsa-miR-106b-5p
- hsa-miR-10a-5p
- hsa-miR-10b-5p
- hsa-miR-1226-3p
- hsa-miR-1229-3p
- hsa-miR-124-3p
- hsa-miR-125a-5p
- hsa-miR-125b-5p
- hsa-miR-1260a
- hsa-miR-1292-5p
- hsa-miR-1295a
- hsa-miR-1296-5p
- hsa-miR-1307-3p
- hsa-miR-130a-3p
- hsa-miR-130b-3p
- hsa-miR-130b-5p
- hsa-miR-132-3p
- hsa-miR-137-3p
- hsa-miR-141-3p
- hsa-miR-145-5p
- hsa-miR-149-5p
- hsa-miR-15b-5p
- hsa-miR-16-5p
- hsa-miR-17-5p
- hsa-miR-181a-5p
- hsa-miR-181c-5p
- hsa-miR-182-5p
- hsa-miR-186-5p
- hsa-miR-18a-3p
- hsa-miR-192-5p
- hsa-miR-193b-3p
- hsa-miR-196a-5p
- hsa-miR-197-3p
- hsa-miR-19b-3p
- hsa-miR-20a-5p
- hsa-miR-21-5p
- hsa-miR-215-5p
- hsa-miR-218-5p
- hsa-miR-221-3p
- hsa-miR-222-3p
- hsa-miR-24-3p
- hsa-miR-25-3p
- hsa-miR-26a-5p
- hsa-miR-26b-5p
- hsa-miR-27a-3p
- hsa-miR-29a-3p
- hsa-miR-30a-5p
- hsa-miR-30e-5p
- hsa-miR-320a-3p
- hsa-miR-320c
- hsa-miR-331-3p
- hsa-miR-335-5p
- hsa-miR-342-5p
- hsa-miR-346
- hsa-miR-34a-5p
- hsa-miR-375-3p
- hsa-miR-378a-3p
- hsa-miR-421
- hsa-miR-423-3p
- hsa-miR-423-5p
- hsa-miR-425-5p
- hsa-miR-484
- hsa-miR-505-3p
- hsa-miR-505-5p
- hsa-miR-605-5p
- hsa-miR-615-3p
- hsa-miR-629-3p
- hsa-miR-7-5p
- hsa-miR-744-5p
- hsa-miR-769-5p
- hsa-miR-877-3p
- hsa-miR-877-5p
- hsa-miR-92a-3p
- hsa-miR-92b-3p
- hsa-miR-935
- hsa-miR-98-5p
- hsa-miR-99a-5p
- hsa-miR-99b-5p

microRNA set: GO0010494 cytoplasmic stress granule
